mitochondrial DNA depletion syndrome 8A
Saccharomyces cerevisiae S288C, Alliance of Genome Resources disease annotations

A mitochondrial DNA depletion syndrome that is characterized by neonatal hypotonia, lactic acidosis, and neurologic deterioration, and has material basis in autosomal recessive inheritance of homozygous or compound heterozygous mutation in the ribonucleotide reductase regulatory TP53 inducible subunit M2B gene on chromosome 8q22.

Identifier: DOID:0080127
Synonyms: mitochondrial DNA depletion syndrome 8A (encephalomyopathic type with renal tubulopathy); mitochondrial DNA depletion syndrome, encephalomyopathic form, with renal tubulopathy, autosomal recessive; mitochondrial myopathy with sensorimotor polyneuropathy, ophthalmoplegia, and pseudo-obstruction; mitochondrial neurogastrointestinal encephalopathy disease; mitochondrial neurogastrointestinal encephalopathy syndrome; MNGIE Disease
Parent terms: is a autosomal recessive disease; is a intestinal pseudo-obstruction; is a syndrome; is a mitochondrial encephalomyopathy; is a Mitochondrial DNA Depletion Syndrome, MNGIE Type
Evidence codes: IEA electronic annotation

Associated genes (2):
- RNR2 (ribonucleotide-diphosphate reductase subunit RNR2): implicated via orthology, IEA based on RRM2B (Hsa)
- RNR4 (ribonucleotide-diphosphate reductase subunit RNR4): implicated via orthology, IEA based on RRM2B (Hsa)
